Organism: Drosophila melanogaster
Source: Gene Ontology annotations
Aspect: biological process
Evidence codes: IMP mutant phenotype

Genes annotated directly (1):
- trio (trio): involved in, IMP PMID:22442703

Further genes annotated to more specific terms (71):
wash, twf, gek, LamC, CG9288, Arfip, Cyfip, CG31715, spoon, Arpc5, Naa80, IRSp53, nwk, WASp, conu, Abl, p38b, Src64B, RhoGAP92B, CG43658, hep, CG43737, CG4230, sals, Btk,
gish, CCDC53, qua, cpa, cpb, Whamy, Fhos, Hem, FAM21, PICK1, Kank, CG1674, SWIP, DAAM, CG10376, Abi, GMF, dia, if, ssh, mys, Vrp1, SCAR, LRR, CG6891,
Cdc42, Gel, RhoGAP68F, Svil, Rhp, Strump, Cortactin, HSPC300, flr, Abp1, fliI, RhoGEF4, Cip4, Rok, PsGEF, CG7423, Atx2, CG32066, Naus, mwh, tmod

GO term: regulation of actin filament organization
Any process that modulates the frequency, rate or extent of actin filament organization.
Identifier: GO:0110053
Parent terms: is a regulation of actin cytoskeleton organization; is a regulation of supramolecular fiber organization
Regulates: regulates actin filament organization
Child terms with annotated genes: regulation of actin polymerization or depolymerization (47); regulation of actin filament bundle assembly (12); regulation of actin nucleation (21)
